Organism: Homo sapiens
Source: Harmonizome dataset GeneRIF Biological Term Annotations
Set type: biological term
Association: gene-biological term associations from literature-supported statements describing functions of genes
Measurement: association by literature curation

Genes (22):
IL6 CCL2 FN1 AR SPP1 AHSG GGCX VDR SLC26A2 CALCR KL PRKCD PTGS2 CFTR SLC26A1 HOGA1 VKORC1 PKM SLC26A6 HAVCR1 PLAU UMOD

Gene set: oxalate
